sensory perception of touch (GO:0050975)
Drosophila melanogaster, FlyEnrichr library GO Biological Process 2018

Set type: genes annotated to a Gene Ontology biological process

Genes (12):
- Cdc42 (Cell division cycle 42)
- ClC-b (Chloride channel-b)
- Dscam1 (Down syndrome cell adhesion molecule 1)
- Fmr1 (Fragile X messenger ribonucleoprotein 1)
- mri (mrityu)
- na (narrow abdomen)
- Nmdar1 (NMDA receptor 1)
- Nmdar2 (NMDA receptor 2)
- nompC (no mechanoreceptor potential C)
- Rac1 (Rac1)
- Root (Rootletin)
- rpk (ripped pocket)
